abnormal circulating androgen level
Mus musculus (genes given as human orthologs), Harmonizome dataset MPO Gene-Phenotype Associations

anomaly in the blood concentration of any of the steroid hormones that control development and maintenance of masculine characteristics (Mammalian Phenotype Ontology, MP_0009819)

Link: http://www.informatics.jax.org/searches/Phat.cgi?id=MP:0009819
Set type: phenotype
Association: gene-phenotype associations from phenotyping studies of knockout mice
Measurement: association by various assays depending on phenotype

Genes (58):
PEPD, ESR1, BGLAP, CSF1, SGPL1, CHST8, NR5A2, IFITM1, PSAP, LRP2, LHX9, VIP, GPRC6A, AKT2, CUX1, PYY, PROKR2, NPR1, SAFB, MAGEL2, LHCGR, KISS1R, PLEKHA1, NCOA1, IRS2,
NR0B2, ACSBG1, OTX1, AR, NPEPPS, ADRA1B, FKBP4, EGR1, DHH, TIMP1, KISS1, CDKN2C, CGA, CDKN1B, CYP19A1, GNRHR, CYP17A1, ZBTB16, NHLH2, POR, LIN28A, NR3C1, DDR2, GHR, NR1H3,
LHB, SRGAP3, SRY, FSHR, HMGN3, WWOX, LEP, AVPR1B
